Relations of Homo sapiens RET in curated interaction databases, through Pathway Commons

RET interacts with ABCD3 (BioGRID) [PMID 26638075]; ABI1 (BioGRID) [PMID 27107012]; ABI2 (BioGRID) [PMID 16189514, 29892012, 32296183]; ACBD3 (IntAct/BioGRID) [PMID 35384245]; ACOT9 (BioGRID) [PMID 26638075]; ACSL3 (IntAct/BioGRID) [PMID 35384245]; ACTB (BioGRID) [PMID 30021884]; ACTR2 (BioGRID) [PMID 26638075]; ACVR2A (BioGRID) [PMID 33961781]; ADAM10 (BioGRID) [PMID 32062451]; AGBL4 (BioGRID) [PMID 36674791]; AGFG1 (IntAct/BioGRID) [PMID 35384245]; AHI1 (BioGRID) [PMID 26638075]; AIP (IntAct/BioGRID) [PMID 19366855, 32062451, 35384245]; AKAP5 (HPRD) [PMID 11886862]; AKAP9 (BioGRID) [PMID 30217970]; ALB (IntAct/BioGRID) [PMID 35384245]; ALDH3A2 (IntAct/BioGRID) [PMID 35384245]; ALG13 (BioGRID) [PMID 34133714]; ALK (IntAct/BioGRID) [PMID 35384245]; ANK3 (BioGRID) [PMID 32062451]; ANKLE2 (IntAct/BioGRID) [PMID 32062451, 35384245]; ANKRD26 (BioGRID) [PMID 26638075, 34079125]; APEX1 (BioGRID) [PMID 28986522]; APOA1 (IntAct/BioGRID) [PMID 35384245].
RET interacts with APP (BioGRID) [PMID 32062451]; AR (BioGRID) [PMID 32814769]; ARC (BioGRID) [PMID 32062451]; ARFGAP2 (IntAct/BioGRID) [PMID 35384245]; ARFGAP3 (IntAct/BioGRID) [PMID 35384245]; ARL16 (BioGRID) [PMID 35844135]; ASNS (IntAct/BioGRID) [PMID 35384245]; ATF1 (BioGRID) [PMID 21956701]; ATF2 (BIND) [PMID 15546613]; ATG14 (BioGRID) [PMID 28514442, 33961781]; ATG16L1 (BioGRID) [PMID 30196744]; ATP5MG (BioGRID) [PMID 26638075]; AURKA (BioGRID) [PMID 32989298]; B2M (IntAct/BioGRID) [PMID 35384245]; BAG6 (IntAct/BioGRID) [PMID 26496610]; BAIAP2 (BioGRID) [PMID 26638075, 32062451]; BASP1 (BioGRID) [PMID 32062451]; BBLN (BioGRID) [PMID 33961781]; BBS4 (BioGRID) [PMID 15107855, 18000879]; BFSP1 (BioGRID) [PMID 33961781]; BICD1 (BioGRID) [PMID 26638075, 28718761]; BICD2 (BioGRID) [PMID 26638075, 34079125, 34133714]; BIN3 (BioGRID) [PMID 28514442]; BMPR1A (BioGRID) [PMID 33961781]; BRD1 (BioGRID) [PMID 31753913].
RET interacts with BTF3 (BioGRID) [PMID 26638075, 33644029]; BTRC (BioGRID) [PMID 25900982]; C2CD3 (BioGRID) [PMID 26638075, 34079125]; C6orf118 (BioGRID) [PMID 28514442, 33961781]; C9orf72 (IntAct/BioGRID) [PMID 35384245]; CACYBP (IntAct/BioGRID) [PMID 35384245, 35705526]; CAMLG (BioGRID) [PMID 32062451]; CAMSAP1 (BioGRID) [PMID 26638075, 34079125]; CAMSAP2 (BioGRID) [PMID 26638075, 34079125]; CAMSAP3 (BioGRID) [PMID 34079125]; CANX (IntAct/BioGRID) [PMID 35384245, 36736316]; CAPZB (BioGRID) [PMID 35271311]; CASK (BioGRID) [PMID 21988832, 30217970]; CASP3 (IntAct) [PMID 10921886]; CBL (IntAct/BioGRID/HPRD) [PMID 12727845, 15677445, 28794017, 32062451]; CBLB (HPRD) [PMID 16525057]; CBLC (BioGRID) [PMID 18753381, 24466333]; CC2D1A (BioGRID) [PMID 26638075, 34079125]; CC2D2A (BioGRID) [PMID 26638075]; CCDC112 (BioGRID) [PMID 26638075, 34079125]; CCDC138 (BioGRID) [PMID 26638075, 33961781, 34079125]; CCDC14 (BioGRID) [PMID 26496610, 26638075, 34079125]; CCDC172 (BioGRID) [PMID 27107012, 28514442, 33961781]; CCDC18 (BioGRID) [PMID 26638075, 34079125]; CCDC183 (BioGRID) [PMID 26186194, 28514442, 33961781].
RET interacts with CCDC22 (BioGRID) [PMID 26638075, 33961781, 34079125]; CCDC40 (BioGRID) [PMID 28514442, 33961781]; CCDC47 (IntAct/BioGRID) [PMID 35384245]; CCDC57 (BioGRID) [PMID 34079125]; CCDC65 (BioGRID) [PMID 28514442, 33961781]; CCDC66 (BioGRID) [PMID 26638075, 34079125]; CCDC77 (BioGRID) [PMID 26638075, 34079125]; CCDC8 (BioGRID) [PMID 24711643]; CCDC85C (BioGRID) [PMID 26638075, 34079125]; CCDC92 (BioGRID) [PMID 26638075]; CCHCR1 (BioGRID) [PMID 27107012, 32296183, 34079125]; CCNB1 (IntAct/BioGRID) [PMID 26638075, 35384245]; CCNB1IP1 (BioGRID) [PMID 33961781]; CCNB2 (BioGRID) [PMID 26638075, 33961781, 34079125]; CCP110 (BioGRID) [PMID 26638075, 34079125]; CDC123 (BioGRID) [PMID 26638075]; CDC37 (IntAct/BioGRID) [PMID 35384245]; CDC42 (BioGRID) [PMID 30217970]; CDCA3 (IntAct/BioGRID) [PMID 35384245]; CDCA8 (BioGRID) [PMID 36736316]; CDH2 (BioGRID) [PMID 32062451]; CDK1 (BioGRID) [PMID 23345402]; CDK5RAP2 (BioGRID) [PMID 34079125]; CDK5RAP3 (IntAct/BioGRID) [PMID 35384245]; CDKL2 (BioGRID) [PMID 32707033].
RET interacts with CENPE (BioGRID) [PMID 26496610, 34079125]; CENPJ (BioGRID) [PMID 26496610, 26638075, 34079125]; CEP104 (BioGRID) [PMID 26638075]; CEP112 (BioGRID) [PMID 34079125]; CEP120 (BioGRID) [PMID 26638075, 34079125]; CEP128 (BioGRID) [PMID 26638075, 34079125]; CEP131 (BioGRID) [PMID 21956701, 24121310, 26638075, 31067453, 34079125, 35271311]; CEP135 (BioGRID) [PMID 26496610, 26638075, 34079125]; CEP152 (BioGRID) [PMID 26638075, 34079125]; CEP162 (BioGRID) [PMID 26638075, 34079125]; CEP164 (BioGRID) [PMID 26638075, 34079125]; CEP170 (BioGRID) [PMID 26638075]; CEP170B (BioGRID) [PMID 34079125]; CEP170P1 (BioGRID) [PMID 26496610]; CEP192 (BioGRID) [PMID 26638075, 34079125]; CEP20 (BioGRID) [PMID 26638075, 34079125]; CEP250 (BioGRID) [PMID 23443559]; CEP290 (BioGRID) [PMID 26638075, 34079125]; CEP295 (BioGRID) [PMID 34079125]; CEP350 (BioGRID) [PMID 26638075, 31067453, 34079125]; CEP43 (BioGRID) [PMID 26496610, 26638075]; CEP55 (BioGRID) [PMID 26638075, 34079125]; CEP57L1 (BioGRID) [PMID 26638075, 34079125]; CEP63 (BioGRID) [PMID 26638075, 34079125]; CEP72 (BioGRID) [PMID 16189514, 19447967, 23443559, 26638075, 34079125].
RET interacts with CEP85 (BioGRID) [PMID 26638075, 34079125]; CEP85L (BioGRID) [PMID 34079125]; CEP89 (BioGRID) [PMID 26638075, 34079125]; CEP95 (BioGRID) [PMID 26638075, 34079125]; CEP97 (BioGRID) [PMID 26638075, 34079125]; CERS2 (BioGRID) [PMID 32062451]; CETN1 (BioGRID) [PMID 33961781]; CETN3 (BioGRID) [PMID 35271311]; CFAP184 (BioGRID) [PMID 33961781]; CFAP36 (IntAct/BioGRID) [PMID 35384245]; CFAP97 (BioGRID) [PMID 26638075]; CHMP2B (IntAct/BioGRID) [PMID 35384245]; CHMP4B (IntAct/BioGRID) [PMID 35384245]; CHMP7 (IntAct/BioGRID) [PMID 35384245]; CHP1 (BioGRID) [PMID 32062451]; CKAP2 (BioGRID) [PMID 26638075, 34079125]; CKAP2L (BioGRID) [PMID 26638075, 34079125]; CKAP4 (IntAct/BioGRID) [PMID 35384245]; CKB (BioGRID) [PMID 32062451]; CLCC1 (IntAct/BioGRID) [PMID 35384245]; CLGN (BioGRID) [PMID 36736316]; CLINT1 (IntAct/BioGRID) [PMID 35384245]; CLTC (BioGRID) [PMID 21956701]; CLU (IntAct/BioGRID) [PMID 32062451, 35384245]; CNOT10 (BioGRID) [PMID 26638075].
RET interacts with CNOT9 (BioGRID) [PMID 29395067]; CNTLN (BioGRID) [PMID 34079125]; CNTRL (BioGRID) [PMID 26638075]; CNTROB (BioGRID) [PMID 34079125]; COG5 (BioGRID) [PMID 28514442, 33961781]; COMMD2 (BioGRID) [PMID 26638075]; COMMD4 (BioGRID) [PMID 26638075]; CPD (IntAct/BioGRID) [PMID 35384245]; CRK (IntAct/BioGRID/HPRD) [PMID 9393871, 10208419, 25241761, 32062451]; CRKL (BioGRID) [PMID 32062451]; CRMP1 (IntAct/BioGRID) [PMID 35384245]; CSNK1A1 (BioGRID) [PMID 26638075, 34079125]; CSNK1D (BioGRID) [PMID 26638075, 32707033]; CSNK1E (BioGRID) [PMID 26496610, 26638075, 34079125]; CSPP1 (BioGRID) [PMID 26186194, 26638075, 28514442, 34079125]; CSTPP1 (BioGRID) [PMID 26638075, 33961781, 34079125]; CTNNB1 (BIND/BioGRID) [PMID 15592430, 15829968, 19223551, 32062451]; CTNND1 (IntAct/BioGRID) [PMID 21357690, 32062451]; CUL3 (BioGRID) [PMID 35563538]; CYFIP1 (BioGRID) [PMID 32062451]; CYLD (BioGRID) [PMID 31067453]; CYTH4 (BioGRID) [PMID 32296183]; DAPK3 (BioGRID) [PMID 26638075]; DDIT3 (BioGRID) [PMID 27107012, 33961781]; DDRGK1 (IntAct/BioGRID) [PMID 35384245].
RET interacts with DDX23 (BioGRID) [PMID 30217970]; DDX39A (BioGRID) [PMID 32393512]; DENND1A (BioGRID) [PMID 34133714]; DHCR24 (BioGRID) [PMID 32062451]; DIAPH3 (BioGRID) [PMID 26638075, 34079125]; DIP2A (IntAct/BioGRID) [PMID 35384245]; DISC1 (BioGRID) [PMID 33961781]; DKK3 (BioGRID) [PMID 28514442, 33961781]; DLG5 (BioGRID) [PMID 34079125]; DNAJA2 (IntAct/BioGRID) [PMID 35384245]; DNAJB11 (IntAct/BioGRID) [PMID 35384245]; DOK1 (BioGRID/HPRD) [PMID 12087092]; DOK2 (BioGRID/HPRD) [PMID 11470823]; DOK3 (HPRD) [PMID 11470823]; DOK4 (BioGRID/HPRD) [PMID 11470823]; DOK5 (BioGRID/HPRD) [PMID 11470823, 15286081]; DOK6 (BioGRID/HPRD) [PMID 15286081]; DSP (BioGRID) [PMID 26638075, 34079125]; DUSP16 (BioGRID) [PMID 33961781]; DUSP26 (IntAct/BioGRID) [PMID 28065597]; DYNLL1 (BioGRID) [PMID 26496610, 30217970]; DYRK2 (BioGRID) [PMID 32707033]; E2F1 (BIND) [PMID 10766737, 11799067]; E2F3 (BIND) [PMID 10766737]; E2F4 (BIND/BioGRID) [PMID 10766737, 11799067, 15525513, 15782160, 21988832].
RET interacts with ECPAS (BioGRID) [PMID 16189514]; EEA1 (BioGRID) [PMID 29568061]; EGFR (IntAct/BioGRID) [PMID 24658140, 25402006, 28460442, 31980649]; EGLN3 (BioGRID) [PMID 26972000]; ELAVL1 (BioGRID) [PMID 19322201]; EMC1 (IntAct/BioGRID) [PMID 35384245]; EMC2 (IntAct/BioGRID) [PMID 35384245]; EMC7 (IntAct/BioGRID) [PMID 35384245]; EMD (IntAct/BioGRID) [PMID 35384245]; EMG1 (HPRD) [PMID 12176011]; ENTR1 (BioGRID) [PMID 26638075]; EPCAM (BioGRID) [PMID 32062451]; EPHB4 (BioGRID) [PMID 33961781]; EPN1 (BioGRID) [PMID 32062451]; EPS8 (BioGRID) [PMID 16189514]; ERBB2 (BioGRID) [PMID 30898150]; ERBIN (BioGRID) [PMID 32062451]; ERC1 (BioGRID) [PMID 26638075, 34079125]; ESR1 (BioGRID) [PMID 34591612]; ESR2 (BioGRID) [PMID 29509190]; ESYT1 (IntAct/BioGRID) [PMID 35384245]; EWSR1 (BioGRID) [PMID 21956701]; EXOC4 (BioGRID) [PMID 26638075]; EXOC8 (BioGRID) [PMID 16189514, 32296183]; FAF2 (BioGRID) [PMID 32062451].
RET interacts with FAM120C (BioGRID) [PMID 29395067]; FAM184A (BioGRID) [PMID 33957083, 34079125]; FAM184B (BioGRID) [PMID 34079125]; FAM81A (BioGRID) [PMID 32296183]; FAM81B (BioGRID) [PMID 28514442, 33961781]; FAM9B (BioGRID) [PMID 33961781]; FANCD2 (BioGRID) [PMID 32062451]; FAT1 (BioGRID) [PMID 32062451]; FAU (IntAct) [PMID 15677445]; FBF1 (BioGRID) [PMID 26638075]; FBXO7 (BioGRID) [PMID 27503909]; FGFR4 (IntAct/BioGRID) [PMID 35384245]; FILIP1 (BioGRID) [PMID 33961781]; FNDC3A (IntAct/BioGRID) [PMID 35384245]; FRS2 (BIND/BioGRID/HPRD) [PMID 11360177, 11390647, 32062451]; FUS (BioGRID) [PMID 21956701]; FXR2 (BioGRID) [PMID 30217970]; GAB1 (IntAct/BioGRID/HPRD) [PMID 11360177, 19914172, 32062451]; GABARAP (BioGRID) [PMID 28712572]; GABRA1 (BioGRID) [PMID 36030824]; GAS1 (IntAct) [PMID 25888394]; GAS8 (BioGRID) [PMID 34079125]; GCC2 (BioGRID) [PMID 34079125]; GCK (IntAct) [PMID 31585087]; GDNF (BioGRID/HPRD) [PMID 8674117, 32062451].
RET interacts with GFRA1 (IntAct/DIP/BioGRID/HPRD) [PMID 9192898, 10774729, 10829012, 20473317]; GFRA4 (HPRD) [PMID 9740802]; GGA3 (IntAct/BioGRID) [PMID 35384245]; GLI2 (BioGRID) [PMID 35140242]; GNAO1 (BioGRID) [PMID 26638075]; GOLGA1 (BioGRID) [PMID 34079125]; GOLGA2 (BioGRID) [PMID 27107012, 29568061]; GOLGA3 (IntAct/BioGRID) [PMID 35384245]; GOLGA6A (BioGRID) [PMID 33961781]; GOPC (IntAct/BioGRID) [PMID 35384245]; GORASP2 (IntAct/BioGRID) [PMID 35384245]; GPATCH1 (BioGRID) [PMID 26638075]; GPR50 (BioGRID) [PMID 33961781]; GPRIN1 (BioGRID) [PMID 32062451]; GPRIN3 (BioGRID) [PMID 32062451]; GRB10 (BioGRID/HPRD) [PMID 7665556, 28794017]; GRB2 (BIND/IntAct/BioGRID/HPRD) [PMID 7665556, 7675449, 8183561, 9047383, 9393871, 10995764 and 2 more]; GRB7 (BioGRID/HPRD) [PMID 8631863]; GRN (BioGRID) [PMID 34133714]; GSK3A (BioGRID) [PMID 36779422]; GSK3B (BioGRID) [PMID 36779422]; GTF2H2 (IntAct) [PMID 31585087]; GTF2IRD1 (IntAct/BioGRID) [PMID 35384245]; H3C1 (IntAct/BioGRID) [PMID 26496610]; H3C10 (IntAct/BioGRID) [PMID 26496610].
RET interacts with H3C11 (IntAct/BioGRID) [PMID 26496610]; H3C12 (IntAct/BioGRID) [PMID 26496610]; H3C2 (IntAct/BioGRID) [PMID 26496610]; H3C3 (IntAct/BioGRID) [PMID 26496610]; H3C4 (IntAct/BioGRID) [PMID 26496610]; H3C6 (IntAct/BioGRID) [PMID 26496610]; H3C7 (IntAct/BioGRID) [PMID 26496610]; H3C8 (IntAct/BioGRID) [PMID 26496610]; HAP1 (BioGRID) [PMID 9361024]; HAUS1 (BioGRID) [PMID 24981860, 26638075, 33961781, 34079125]; HAUS2 (BioGRID) [PMID 23443559, 24981860, 26496610, 26638075, 34079125]; HAUS3 (BioGRID) [PMID 24981860, 26638075, 34079125]; HAUS4 (BioGRID) [PMID 24981860, 26638075, 33961781, 34079125]; HAUS5 (BioGRID) [PMID 24981860, 26638075, 34079125]; HAUS6 (BioGRID) [PMID 24981860, 26638075, 34079125]; HAUS7 (BioGRID) [PMID 24981860, 26638075, 34079125]; HAUS8 (BioGRID) [PMID 24981860, 26638075, 34079125]; HDAC1 (BioGRID) [PMID 34709266]; HERC2 (BioGRID) [PMID 25476789, 26638075]; HGS (IntAct/BioGRID) [PMID 35384245]; HLA-A (BioGRID) [PMID 35384245]; HMMR (BioGRID) [PMID 26638075, 34079125]; HNRNPD (IntAct/BioGRID) [PMID 26496610]; HNRNPL (BioGRID) [PMID 28611215]; HNRNPUL1 (BioGRID) [PMID 21956701].
RET interacts with HOOK3 (BioGRID) [PMID 28718761]; HPX (IntAct/BioGRID) [PMID 35384245]; HSD17B10 (IntAct/BioGRID) [PMID 35384245]; HSP90AA1 (BioGRID) [PMID 22939624]; HSP90AB1 (IntAct) [PMID 22939624]; HSPA5 (IntAct/BioGRID) [PMID 35384245]; HYOU1 (IntAct/BioGRID) [PMID 35384245]; IBTK (BioGRID) [PMID 26638075]; ICE2 (IntAct/BioGRID) [PMID 26496610]; IDH3B (BioGRID) [PMID 26638075]; IFT172 (BioGRID) [PMID 26638075, 34079125]; IFT20 (BioGRID) [PMID 26638075]; IFT22 (BioGRID) [PMID 26638075]; IFT57 (BioGRID) [PMID 26638075, 34079125]; IFT74 (BioGRID) [PMID 26638075, 34079125]; IFT81 (BioGRID) [PMID 26186194, 26638075, 28514442, 33961781, 34079125]; IGF1R (BioGRID) [PMID 32062451]; IGHG1 (IntAct) [PMID 35384245]; IKBKG (IntAct/BioGRID) [PMID 20098747]; ING2 (BioGRID) [PMID 28514442, 33961781]; ING5 (BioGRID) [PMID 16189514, 33961781]; INSR (BioGRID) [PMID 35384245]; INTS4 (BioGRID) [PMID 34133714]; IPO5 (BioGRID) [PMID 26638075]; IQCB1 (BioGRID) [PMID 26638075].
RET interacts with ISG15 (BioGRID) [PMID 33024031]; ITM2C (BioGRID) [PMID 32062451]; ITPRID2 (BioGRID) [PMID 26186194, 28514442, 33961781]; JUN (BIND) [PMID 15546613, 16007074]; KAT5 (BIND/BioGRID) [PMID 15829968, 34133714]; KCTD12 (BioGRID) [PMID 26638075]; KDM1A (BioGRID) [PMID 34709266]; KIAA0586 (BioGRID) [PMID 34079125]; KIAA0753 (BioGRID) [PMID 26638075, 34079125]; KIAA1217 (BioGRID) [PMID 34079125]; KIAA1328 (BioGRID) [PMID 26638075, 34079125]; KIAA1671 (BioGRID) [PMID 34079125]; KIF14 (BioGRID) [PMID 26638075, 34079125]; KIF15 (BioGRID) [PMID 34079125]; KIF1B (BioGRID) [PMID 34079125]; KIF20A (BioGRID) [PMID 26638075]; KIF7 (BioGRID) [PMID 26496610, 26638075, 34079125]; KIZ (BioGRID) [PMID 26638075, 34079125]; KLC1 (BioGRID) [PMID 30217970]; KLC4 (BioGRID) [PMID 30217970]; KNSTRN (BioGRID) [PMID 26638075, 33961781]; KRT1 (BioGRID) [PMID 33961781]; KRT14 (BioGRID) [PMID 33961781]; KRT15 (BioGRID) [PMID 16189514]; KRT16 (BioGRID) [PMID 33961781].
RET interacts with KRT19 (BioGRID) [PMID 16189514, 34079125]; KRT2 (BioGRID) [PMID 33961781]; KRT24 (BioGRID) [PMID 27107012]; KRT38 (BioGRID) [PMID 33961781]; KRT73 (BioGRID) [PMID 33961781]; KRT81 (BioGRID) [PMID 33961781]; KRT83 (BioGRID) [PMID 33961781]; KRT86 (BioGRID) [PMID 33961781]; KYNU (IntAct/BioGRID) [PMID 26496610]; LARP4 (BioGRID) [PMID 34133714]; LATS1 (BioGRID) [PMID 34079125]; LATS2 (BioGRID) [PMID 24255178]; LCA5 (BioGRID) [PMID 26638075, 34079125]; LCA5L (BioGRID) [PMID 28514442, 33961781]; LCP1 (IntAct/BioGRID) [PMID 35384245]; LEMD3 (IntAct/BioGRID) [PMID 33961781, 35384245]; LLGL1 (BioGRID) [PMID 32062451]; LMAN1 (IntAct/BioGRID) [PMID 35384245]; LNPK (BioGRID) [PMID 32062451, 33961781]; LNX1 (BioGRID) [PMID 29121065]; LPXN (BioGRID) [PMID 28514442, 33961781]; LRIG1 (IntAct) [PMID 29436694]; LRIG2 (BioGRID) [PMID 32062451]; LRRC49 (BioGRID) [PMID 26638075, 28514442, 33961781, 34079125]; LRRCC1 (BioGRID) [PMID 26638075, 28514442, 33961781, 34079125].
RET interacts with LRRK1 (IntAct/BioGRID) [PMID 24947832, 29513927]; LSM2 (BioGRID) [PMID 34133714]; LUZP1 (BioGRID) [PMID 26638075, 34079125]; MACO1 (BioGRID) [PMID 32062451]; MAGED1 (BioGRID) [PMID 26638075, 34079125]; MAGEL2 (BioGRID) [PMID 34265304]; MANEA (BioGRID) [PMID 33961781]; MAP1LC3B (BioGRID) [PMID 29149599]; MAP7 (BioGRID) [PMID 33961781]; MAP7D3 (BioGRID) [PMID 26638075, 34079125]; MAPK1 (IntAct/BioGRID/HPRD) [PMID 16153436, 25241761]; MAPK14 (HPRD) [PMID 16153436]; MAPK3 (IntAct/BioGRID/HPRD) [PMID 16153436, 25241761]; MAPK8 (HPRD) [PMID 16153436]; MAPRE1 (BioGRID) [PMID 26496610, 35271311]; MARK2 (BioGRID) [PMID 32062451]; MB21D2 (IntAct/BioGRID) [PMID 35384245]; MBD2 (BIND) [PMID 14633992]; MBD3 (BIND) [PMID 14633992]; MCM10 (BioGRID) [PMID 26638075, 34079125]; MCRS1 (BioGRID) [PMID 16186106, 26638075, 32296183]; MED29 (BioGRID) [PMID 26638075]; MED4 (BioGRID) [PMID 25281560, 26638075, 33961781, 34079125]; MIB1 (BioGRID) [PMID 21956701, 24121310, 25795303, 26638075, 31462741, 32062451 and 2 more]; MINDY4 (BioGRID) [PMID 29795372].
RET interacts with MIS18A (BioGRID) [PMID 26638075, 28514442, 33961781]; MIS18BP1 (BioGRID) [PMID 26638075, 34079125]; MMGT1 (IntAct/BioGRID) [PMID 35384245]; MOB4 (BioGRID) [PMID 26638075]; MORF4L1 (BioGRID) [PMID 34133714]; MOSPD2 (IntAct/BioGRID) [PMID 35384245]; MPHOSPH9 (BioGRID) [PMID 26638075, 34079125]; MPRIP (BioGRID) [PMID 26638075]; MTM1 (BioGRID) [PMID 28675297]; MTMR7 (BioGRID) [PMID 27432908]; MUC5B (IntAct) [PMID 31585087]; MYO1B (BioGRID) [PMID 35384245]; MYO6 (BioGRID) [PMID 29467281]; MYO9A (BioGRID) [PMID 26638075]; NAA40 (BioGRID) [PMID 33916271]; NAV1 (BioGRID) [PMID 26638075, 34079125]; NCK1 (IntAct/BioGRID) [PMID 35384245]; NCK2 (BioGRID) [PMID 32062451]; NCKAP5L (BioGRID) [PMID 26638075, 34079125]; NCOA7 (IntAct/BioGRID) [PMID 35384245]; NCSTN (BioGRID) [PMID 32062451]; NDC80 (BioGRID) [PMID 26638075, 27107012, 34079125]; NDN (BioGRID) [PMID 32529326]; NDUFA9 (BioGRID) [PMID 34133714]; NEBL (BioGRID) [PMID 33961781].
RET interacts with NECAB2 (BioGRID) [PMID 27107012, 28514442, 32296183, 33961781]; NEDD1 (BioGRID) [PMID 26496610, 26638075, 34079125]; NEDD4 (BioGRID) [PMID 28794017]; NEURL4 (BioGRID) [PMID 22261722]; NF2 (BioGRID) [PMID 32062451]; NIBAN2 (BioGRID) [PMID 32062451]; NIN (BioGRID) [PMID 26638075, 28718761, 30217970, 34079125]; NINL (BioGRID) [PMID 26638075]; NME7 (BioGRID) [PMID 26638075]; NOL11 (BioGRID) [PMID 26638075]; NOTCH2 (BioGRID) [PMID 32062451]; NOTCH2NLA (IntAct/BioGRID) [PMID 25416956, 25910212]; NOTCH3 (BioGRID) [PMID 25356737]; NRF1 (BIND) [PMID 15525513]; NRP1 (BioGRID) [PMID 32062451]; NRTN (BioGRID/HPRD) [PMID 9192898]; NTRK1 (BioGRID) [PMID 25921289]; NUCB2 (IntAct/BioGRID) [PMID 35384245]; NUDCD3 (IntAct/BioGRID) [PMID 35384245]; NUDT19 (IntAct/BioGRID) [PMID 35384245]; NUF2 (BioGRID) [PMID 26638075, 34079125]; NUMB (BioGRID) [PMID 32062451]; NUMBL (BioGRID) [PMID 32062451]; NUP155 (IntAct/BioGRID) [PMID 35384245]; NUPR1 (BioGRID) [PMID 32780723].
RET interacts with NYNRIN (BioGRID) [PMID 34079125]; OAT (BioGRID) [PMID 35384245]; OBSL1 (BioGRID) [PMID 24711643]; ODF2 (BioGRID) [PMID 26638075, 34079125]; ODF2L (BioGRID) [PMID 26638075, 34079125]; OFD1 (BioGRID) [PMID 26496610, 26638075, 34079125]; ORM1 (IntAct/BioGRID) [PMID 35384245]; OSBPL8 (IntAct/BioGRID) [PMID 35384245]; PAK5 (BioGRID) [PMID 32707033]; PAN2 (BioGRID) [PMID 23398456]; PCBP3 (BioGRID) [PMID 26638075]; PCDH19 (BioGRID) [PMID 32062451]; PCDH7 (BioGRID) [PMID 32062451]; PCDHGB5 (BioGRID) [PMID 32062451]; PCNT (BioGRID) [PMID 11171385, 26496610, 26638075, 34079125]; PDCL (IntAct/BioGRID) [PMID 35384245]; PDIA4 (IntAct/BioGRID) [PMID 35384245]; PDLIM7 (BioGRID) [PMID 12176011, 24466333]; PDXDC1 (IntAct/BioGRID) [PMID 35384245]; PDZD8 (IntAct/BioGRID) [PMID 33961781, 35384245]; PDZRN3 (BioGRID) [PMID 34079125]; PEA15 (BioGRID) [PMID 32062451]; PEAK1 (BioGRID) [PMID 32062451]; PFDN1 (IntAct/BioGRID) [PMID 35384245]; PGRMC2 (IntAct/BioGRID) [PMID 35384245].
RET interacts with PHACTR4 (BioGRID) [PMID 32062451]; PHF21A (BioGRID) [PMID 34709266]; PHLPP1 (BioGRID) [PMID 33397691]; PIBF1 (BioGRID) [PMID 26638075, 34079125]; PIK3R1 (BioGRID/HPRD) [PMID 10652352, 10995764, 32062451]; PIK3R2 (IntAct/BioGRID) [PMID 35384245]; PINK1 (BioGRID) [PMID 31300519]; PKM (IntAct) [PMID 24606918]; PKN2 (BioGRID) [PMID 26638075]; PLCG1 (BIND/IntAct/BioGRID/HPRD) [PMID 8628282, 9047383, 25241761, 32062451]; PLEKHG1 (BioGRID) [PMID 34079125]; PLEKHH3 (BioGRID) [PMID 33961781]; PLK1 (BioGRID) [PMID 23345402, 26638075, 34079125]; PLXNB2 (BioGRID) [PMID 32062451]; POC5 (BioGRID) [PMID 26638075]; PPIB (BioGRID) [PMID 21956701]; PPIE (BioGRID) [PMID 34133714]; PPP1R13B (BioGRID) [PMID 34079125]; PPP1R9B (BioGRID) [PMID 26638075, 34079125]; PPP2CA (BioGRID) [PMID 26496610]; PPP2R3C (BioGRID) [PMID 26496610]; PPP2R5A (BioGRID) [PMID 35384245]; PRC1 (BioGRID) [PMID 30217970, 34133714]; PRKAR2A (BioGRID/HPRD) [PMID 11886862, 32062451]; PRKAR2B (BioGRID) [PMID 26496610].
RET interacts with PRKCI (BioGRID) [PMID 30217970]; PRPF6 (BioGRID) [PMID 34133714]; PSPN (HPRD) [PMID 9740802]; PTGDS (IntAct/BioGRID) [PMID 35384245]; PTK2 (IntAct/BioGRID/HPRD) [PMID 16153436, 25241761]; PTK7 (BioGRID) [PMID 32062451]; PTPN1 (IntAct/BioGRID) [PMID 32062451, 35384245]; PTPN11 (BioGRID/HPRD) [PMID 12959980, 35384245]; PTPN13 (BioGRID) [PMID 32062451]; PTPRA (BioGRID) [PMID 32062451]; PTPRF (BioGRID) [PMID 11121408]; PTPRR (IntAct/BioGRID) [PMID 28065597]; RAB3GAP1 (IntAct/BioGRID) [PMID 32062451, 35384245]; RAB3GAP2 (IntAct/BioGRID) [PMID 35384245]; RABAC1 (BioGRID) [PMID 33961781]; RAE1 (BioGRID) [PMID 26638075]; RAF1 (BioGRID) [PMID 36244648]; RALBP1 (BioGRID) [PMID 32296183]; RAPH1 (BioGRID) [PMID 32062451]; RASSF7 (BioGRID) [PMID 26186194, 28514442, 33961781]; RASSF8 (BioGRID) [PMID 26186194, 28514442, 33961781]; RB1CC1 (BioGRID) [PMID 34226595]; RBL2 (BIND) [PMID 15525513]; RBM5 (BioGRID) [PMID 30217970]; RBP3 (IntAct/BioGRID) [PMID 35384245].
RET interacts with RCOR1 (BioGRID) [PMID 34709266]; RDX (IntAct/BioGRID) [PMID 35384245]; REPIN1 (BioGRID) [PMID 33961781]; RGPD5 (BioGRID) [PMID 34079125]; RGPD6 (BioGRID) [PMID 34079125]; RIGI (BioGRID) [PMID 32513696]; RINL (IntAct/BioGRID) [PMID 35384245]; RINT1 (BioGRID) [PMID 27107012]; RNF149 (BioGRID) [PMID 33961781]; RNF168 (BioGRID) [PMID 27558965]; RNF31 (BioGRID) [PMID 27545878]; ROR2 (BioGRID) [PMID 32062451]; RPA2 (BioGRID) [PMID 30217970]; RPGRIP1 (BioGRID) [PMID 26638075]; RPGRIP1L (BioGRID) [PMID 26638075, 34079125]; RPS25 (BioGRID) [PMID 35831314]; RPS6KA3 (IntAct/BioGRID) [PMID 35384245]; RRM2 (IntAct/BioGRID) [PMID 26638075, 35384245]; RUVBL2 (BIND) [PMID 15829968]; S100A2 (BioGRID) [PMID 33961781]; S100A9 (BioGRID) [PMID 35384245]; SASS6 (BioGRID) [PMID 26638075, 34079125]; SAV1 (BioGRID) [PMID 24255178]; SCARB2 (BioGRID) [PMID 30833792]; SCFD1 (IntAct/BioGRID) [PMID 35384245].
RET interacts with SCLT1 (BioGRID) [PMID 26638075, 34079125]; SDF2L1 (IntAct/BioGRID) [PMID 33961781, 35384245]; SEC22B (IntAct/BioGRID) [PMID 35384245]; SEC23A (IntAct/BioGRID) [PMID 35384245]; SEC23B (IntAct/BioGRID) [PMID 35384245]; SEC23IP (IntAct/BioGRID) [PMID 35384245]; SEC24A (IntAct/BioGRID) [PMID 35384245]; SEC24B (IntAct/BioGRID) [PMID 35384245]; SEC31A (IntAct/BioGRID) [PMID 35384245]; SECISBP2 (BioGRID) [PMID 26638075]; SEL1L (BioGRID) [PMID 32062451]; SEPTIN10 (BioGRID) [PMID 34079125]; SEPTIN8 (IntAct/BioGRID) [PMID 35384245]; SERPINB13 (BIND) [PMID 15829968]; SERPINF1 (IntAct/BioGRID) [PMID 35384245]; SGTB (IntAct/BioGRID) [PMID 26496610]; SH3GL2 (IntAct/BioGRID) [PMID 35384245]; SHANK2 (BioGRID) [PMID 28794017]; SHC1 (BIND/IntAct/BioGRID/HPRD) [PMID 8183561, 9047383, 9047384, 15677445, 28213521, 32062451]; SHC3 (BIND/HPRD) [PMID 12242309, 15870690]; SHC4 (BioGRID) [PMID 28213521]; SIAH1 (BioGRID) [PMID 35705526]; SIRT7 (BioGRID) [PMID 22586326]; SKA1 (BioGRID) [PMID 26638075]; SLAIN2 (BioGRID) [PMID 26496610].
RET interacts with SLC25A41 (BioGRID) [PMID 26186194, 28514442, 33961781]; SMAP2 (IntAct/BioGRID) [PMID 35384245]; SMARCD2 (BioGRID) [PMID 26638075]; SMCR8 (IntAct/BioGRID) [PMID 35384245]; SMG5 (BioGRID) [PMID 26638075]; SMG7 (BioGRID) [PMID 26638075, 34079125]; SMIM5 (BioGRID) [PMID 33961781]; SMN1 (BioGRID) [PMID 32062451]; SMN2 (BioGRID) [PMID 32062451]; SNAP29 (IntAct/BioGRID) [PMID 35384245]; SNAP91 (BioGRID) [PMID 33961781]; SNRPE (BioGRID) [PMID 26638075]; SNX6 (IntAct/BioGRID) [PMID 35384245]; SORL1 (IntAct) [PMID 23333276]; SORT1 (IntAct/BioGRID) [PMID 26496610]; SOS1 (IntAct) [PMID 19914172]; SP110 (BioGRID) [PMID 31753913]; SPAG5 (BioGRID) [PMID 34079125]; SPATA2 (BioGRID) [PMID 31067453]; SPATA24 (BioGRID) [PMID 26638075, 34079125]; SPATS2 (BioGRID) [PMID 26638075, 34079125]; SPC24 (BioGRID) [PMID 26638075]; SPDL1 (BioGRID) [PMID 30258100]; SPICE1 (BioGRID) [PMID 26638075, 28514442, 33961781, 34079125]; SPINT2 (BioGRID) [PMID 32062451].
RET interacts with SPZ1 (BioGRID) [PMID 35140242]; SRC (BioGRID/HPRD) [PMID 10070972, 32062451, 33961781]; SREK1IP1 (BioGRID) [PMID 26638075]; SRGAP1 (BioGRID) [PMID 34079125]; SRGAP2 (BioGRID) [PMID 26638075, 34079125]; SRPRA (IntAct/BioGRID) [PMID 35384245]; SRPRB (IntAct/BioGRID) [PMID 35384245]; SRY (BioGRID) [PMID 33961781]; SSBP1 (BioGRID) [PMID 26638075]; SSX2IP (BioGRID) [PMID 26638075, 34079125]; STAM2 (IntAct/BioGRID) [PMID 35384245]; STAT3 (IntAct/BioGRID/HPRD) [PMID 11536047, 12637586, 15485908, 25241761]; STAU1 (BioGRID) [PMID 26638075]; STIL (BioGRID) [PMID 26638075]; STIM1 (IntAct/BioGRID) [PMID 35384245]; STIM2 (IntAct/BioGRID) [PMID 35384245]; STRN (BioGRID) [PMID 33961781]; STRN4 (BioGRID) [PMID 26638075]; STX10 (BioGRID) [PMID 33961781]; STX18 (IntAct/BioGRID) [PMID 35384245]; STX5 (IntAct/BioGRID) [PMID 35384245]; SUGT1 (IntAct/BioGRID) [PMID 35384245]; SUPT5H (BioGRID) [PMID 26638075]; SYAP1 (IntAct/BioGRID) [PMID 32062451, 35384245]; SYNCRIP (IntAct/BioGRID) [PMID 26496610].
RET interacts with TACC1 (IntAct/BioGRID) [PMID 35384245]; TACC2 (IntAct/BioGRID) [PMID 35384245]; TAF1 (BIND) [PMID 15988478]; TANC1 (BioGRID) [PMID 26638075, 34079125]; TAX1BP1 (BioGRID) [PMID 33545068]; TBC1D31 (BioGRID) [PMID 26638075, 34079125]; TCHP (BioGRID) [PMID 26638075, 34079125]; TERF2 (BioGRID) [PMID 35271311]; TES (IntAct/BioGRID) [PMID 35384245]; TEX9 (BioGRID) [PMID 26638075, 34079125]; TF (IntAct/BioGRID) [PMID 35384245]; TFIP11 (BioGRID) [PMID 27107012, 34133714]; TGFBR1 (BioGRID) [PMID 32062451]; TIMP1 (BioGRID) [PMID 33961781]; TIPARP (BioGRID) [PMID 35439318]; TLN1 (IntAct/BioGRID) [PMID 35044719]; TMEM214 (BioGRID) [PMID 33961781]; TMPO (IntAct/BioGRID) [PMID 35384245]; TMX1 (IntAct/BioGRID) [PMID 35384245]; TNIK (BioGRID) [PMID 32707033]; TNIP1 (BioGRID) [PMID 26638075]; TOR1AIP1 (IntAct/BioGRID) [PMID 35384245]; TP53BP2 (BioGRID) [PMID 26638075, 34079125]; TP63 (BIND) [PMID 15944736]; TPGS1 (BioGRID) [PMID 26638075, 33961781, 34079125].
RET interacts with TPTE2 (BioGRID) [PMID 28675297]; TRAF3IP1 (BioGRID) [PMID 26638075, 34079125]; TRIM25 (BioGRID) [PMID 29117863]; TRIM37 (BioGRID) [PMID 32908313]; TRIM67 (BioGRID) [PMID 36215168]; TRIOBP (BioGRID) [PMID 34079125]; TRO (BioGRID) [PMID 34079125]; TSC1 (BioGRID) [PMID 28561026]; TSPYL1 (BioGRID) [PMID 26638075, 28514442, 33961781]; TTC12 (BioGRID) [PMID 26638075]; TTC3 (BioGRID) [PMID 34079125]; TTC4 (IntAct/BioGRID) [PMID 35384245]; TTF2 (BioGRID) [PMID 26638075]; TTK (BioGRID) [PMID 26638075, 34079125]; TTLL4 (BioGRID) [PMID 26638075, 33961781]; TTLL5 (BioGRID) [PMID 26638075, 34079125]; TTR (IntAct/BioGRID) [PMID 35384245]; TUBB4B (BioGRID) [PMID 35271311]; TUBG1 (BioGRID) [PMID 29568061, 31067453]; TULP3 (BioGRID) [PMID 32062451]; TXLNA (BioGRID) [PMID 26638075, 34079125]; TXLNG (BioGRID) [PMID 26638075, 34079125]; TXNDC11 (BioGRID) [PMID 33961781]; TXNL4A (IntAct/BioGRID) [PMID 26496610]; UBR7 (BioGRID) [PMID 29511261].
RET interacts with UNC5B (BioGRID) [PMID 32062451]; USP28 (BioGRID) [PMID 33961781]; USP9X (BioGRID) [PMID 28620049, 30584065]; VAMP3 (IntAct/BioGRID) [PMID 35384245]; VANGL2 (BioGRID) [PMID 32062451]; VAPA (IntAct/BioGRID) [PMID 35271311, 35384245]; VAPB (IntAct/BioGRID) [PMID 35384245]; VAT1 (IntAct/BioGRID) [PMID 35384245]; VEZT (IntAct/BioGRID) [PMID 35384245]; VIRMA (BioGRID) [PMID 29507755]; VMP1 (BioGRID) [PMID 30833792]; VPS33B (BioGRID) [PMID 29778605]; VPS35 (BioGRID) [PMID 35271311]; VPS45 (IntAct/BioGRID) [PMID 35384245]; VRK2 (BioGRID) [PMID 32062451]; WASHC3 (BioGRID) [PMID 16189514, 25416956, 32296183]; WDR44 (IntAct/BioGRID) [PMID 35384245]; WDR83 (BioGRID) [PMID 26638075]; WDR90 (BioGRID) [PMID 34079125]; WRAP73 (BioGRID) [PMID 26638075]; XRN1 (BioGRID) [PMID 26638075]; YBEY (BioGRID) [PMID 24981860]; YKT6 (IntAct/BioGRID) [PMID 35384245]; YWHAB (BioGRID) [PMID 36931259]; YWHAE (BioGRID) [PMID 26616734, 30217970, 36931259].
RET interacts with YWHAG (BioGRID) [PMID 36931259]; YWHAH (BioGRID) [PMID 36931259]; YWHAQ (BioGRID) [PMID 15161933, 36931259]; YWHAZ (BioGRID) [PMID 26616734, 36931259]; ZBTB48 (IntAct/BioGRID) [PMID 26496610]; ZCCHC8 (IntAct/BioGRID) [PMID 26496610]; ZNF24 (BioGRID) [PMID 33961781]; ZNF280C (BioGRID) [PMID 26638075]; ZNF830 (BioGRID) [PMID 34133714]; ZRANB1 (BioGRID) [PMID 35944360].
RET is in a complex with ARTN (CORUM) [PMID 9883723]; GFRA3 (CORUM) [PMID 9883723]; SHC3 (CORUM) [PMID 15940252].